ARID3B
Mus musculus, Enrichr library JASPAR PWM Mouse 2025

Set type: genes with a predicted binding motif of a transcription factor near the promoter
Resource: https://jaspar.elixir.no/

Genes (2255):
Fbxw20, Pros1, Nms, Or6c76, Alkbh8, Mad1l1, Dzip3, Tcp1, Vps41, Mbnl1, Ccr5, Pcdhga6, Themis, Ptgs1, Alms1, Odf1, Hmgxb4, Tti2, Cd209a, Anxa2, Or5a1, CES2, Tex13d, Hbs1l, Vstm2a,
Aldh1a1, ZNF266, C1qtnf5, H2ac4, Nipsnap3a, Bloc1s3, SERPINA3, Hectd4, SFTPA2, Or6c75, Or52a5, Wdr41, Mrps18c, Pyroxd1, Slc1a2, Alg8, Trpc7, Usp21, Pxylp1, Adgrg4, Tgm7, Jagn1, Or10v1, Abcb1b, Tmem255b,
Hand2, Tmem232, Pinlyp, Mrpl1, Pi15, Rb1cc1, Aldh7a1, Zfp608, Copb1, Sec16b, Cxcl10, Pecr, Slc44a2, Gpr22, RBMY1D, Elp5, Far2, Slc35b1, Or52e5, H2ap, Or10q1, Vps72, Il5, Sf3b5, Adgb,
Stil, Trp53rkb, Ankle1, Arhgap36, Gnat3, ZNF648, Ptp4a1, Il19, Riox2, Hook1, Pdgfrl, Dct, Fpr1, Lipm, Scn4a, Arrdc5, Id1, Klhl13, Pkd1, Pcdhb15, Clxn, Itk, Bpnt1, Pacsin3, E4f1,
Pms1, Il36b, LILRB5, Tomm22, Bphl, Itch, Slc28a1, Ttf1, Tmem214, Col28a1, Or4s2, Or2l13, Zswim2, Or10w1, Zkscan7, Sp8, Rit2, Sirt4, Klhl24, Usp44, Zc3h6, Spink6, Nme5, STON1-GTF2A1L, Pgp,
Marchf2, Tmem128, Ms4a5, SPATA31F1, Palld, Samsn1, Knl1, Or2h1, Echdc1, Tfpi2, Tnfsf4, Sp5, Wipi2, Pou6f2, Thap2, Edn1, Clec7a, Klf18, Gfral, Serpinb9, REG1B, ZNG1F, Epha3, Esr1, Gsta5,
OR8K5, Nme9, Lta4h, Kdelr1, Otx2, Ms4a14, Atp6v0d2, Mgam, Ubash3b, Tasl, Cpvl, Lrch3, Mmp12, Il36rn, Btla, Hc, Pcdhb3, Cables1, Pcdhgb4, C1rl, Gja1, Ankrd53, Sftpd, Arl8a, Dnah12,
P2ry10, Cacna1f, Acads, Cog7, VN1R4, Zscan12, Efcab10, Or4a15, Stap1, Gbgt1, Rgs20, Popdc3, Aadacl2, Clta, Klhl36, Alyref, Marcol, FAM90A19, Zc3h13, Cfap97d1, Ercc6l, Hao1, OR7G3, Pcdhb2, ISOC2,
Zp3, Ncoa3, Or8b4, Gmnc, Tnfrsf9, Btf3l4, Cers1, Zfp112, Rnf138, Agr3, Pcdha2, Grb14, Fabp9, GPR75-ASB3, Meiob, Hmox2, Nyap2, Map9, Olr1, Ttc6, Natd1, Ackr3, Prr32, OR4C16, Pstpip2,
Nlrp4e, Pmch, Nudt19, Pnpt1, Inpp4a, Tmem45a, Mipep, Tlcd4, KRTAP10-11, Micu3, STEAP1B, Scrn2, Angptl3, Fanci, Gngt1, Cd55, Ybey, CYP4F2, Slc16a4, Il5ra, Tfeb, Pabpc5, Smim17, Adamts16, Flg2,
Itln1, Col1a2, Clcn6, Kat8, Nudt1, Maf, OR2L8, Psma7, Prkrip1, Smu1, Evi2b, Dsg1a, Spata13, Ppp1r10, Il11ra1, Slc12a6, Or6k6, Catspere1, Art4, Snrpe, Gtf2e2, Tyrp1, Taar1, Cflar, Gask1b,
Timm10, Polr3c, Ubl4a, Pdpk1, Or4a47, Helq, Ripply3, Actr8, C1qtnf1, Pcdhga3, Pard3, Nek4, Ttyh2, Egfl7, Pias3, Exoc1, Vpreb1a, Rad51ap2, Pde7b, CLDN34, Zbtb25, Kctd18, Psma8, RBMXL3, Snrpd2,
Tmc3, Arb2a, Krt28, Mmut, Asb17, Tmx4, Zdhhc18, Pgap1, Ppp3cc, Tomm7, Rpl15, Pm20d1, Idi1, Grem2, Gfer, Clec1b, Ddx60, Rpsa, Fhip1a, Dmtf1, Adh7, Psma6, GTF2H2C, Aloxe3, Gsdmc,
Tax1bp1, DEFB110, Ppig, Scp2d1, Sec61a2, Arhgap9, Mrpl13, Pnma8a, Eef1akmt2, OR8G3, Rc3h1, Bcl2a1a, Or9q2, Opalin, Slc43a1, Coro1a, Drp2, ZNF317, PGAM4, Wbp1l, Dhrs7b, Lrrc19, SLC9C2, Psme2, Slc35a2,
NLRP2B, Slc17a4, Tpbg, Phox2b, Ap4s1, Ttll9, Liat1, Slc10a2, Afg2b, P2ry12, Il17rd, Sycp2l, Btaf1, OR10K1, Or5m3, Cp, Rbmxl1, Slc8b1, Wdr38, OR2A1, Aicda, Cxxc1, Atf7ip, Tex29, Cog3,
MBD3L5, Slc39a12, Sectm1b, Adora3, Gabrg2, Snrpn, SERPINB1, Mcm7, CDY2A, Rhbdl3, Ndufs7, Ovch2, Cyb5r1, Thoc2, Slc25a32, Dot1l, Efemp2, Grxcr2, Or8d2, Ly6g5c, Tnrc6a, Dctn4, Tmem106b, Bank1, Asz1,
OR2A4, Metap2, Tdrd12, Tmem260, Scgn, Tpo, Plscr1, Or3a1, Zfp281, Sdhaf4, Cops3, Malsu1, Tmem212, Tchhl1, Lancl2, OR5J2, Or11h7, Awat2, Cblif, Or14j1, Or52e2, Morc3, Dmxl1, Enpp3, Gpr75,
Skida1, Aph1b, Scml2, Phlpp1, Lnx1, Mettl9, Tefm, Or4c12, Rwdd2a, Gtf3c6, Upb1, Pcbp2, Alcam, Eif1b, CTAG1B, Yipf4, Akap13, Or4c11, Plaat3, Pcdha3, Ccdc89, Cyp17a1, Vma21, Tars2, Ssbp1,
Nek2, Macc1, Slc11a1, OR9G9, Clec16a, Pla2g2d, Rpl28, Nobox, Mpg, Spryd7, Commd3, Odam, Uhmk1, Mrps18b, Il21, DEFB107A, Or5al1, Prkcb, Tmprss11e, Cpxcr1, Lrrc24, Ndufaf6, Pzp2, Tmprss7, Emc2,
Sepsecs, Rnf17, Txnl4a, Hsd3b7, Rttn, CYP3A5, Wac, Kifc1, Or52b4, Flii, Emilin2, Mpc1, Nop10, OR4A16, Polr2m, Tspan8, Tex47, Hspa9, Cby2, Or10a2, Tmem81, Lrif1, Xk, CYP4F12, ZNF34,
Zfand6, Plag1, Clec9a, Kifap3, Syt16, Fam204a, Ibsp, Rlig1, Rag2, Cxadr, Igsf1, Herc6, Pmvk, Pou2af2, Atxn2, Sucnr1, Zfp346, Apobec1, Gsap, Tbc1d20, Rnf222, Itih1, Selenoi, UGT1A3, Gnrh1,
Hey1, Pcdhga9, Pmel, TAS2R13, Necap1, Xirp2, Srp19, Slc13a1, Pclaf, Ntmt1, S1pr1, Dysf, Fer1l6, Alg3, Arhgap15, Kdm4c, Mmp3, Esm1, Pcdhac2, CCL23, Hpn, Defa6, Mrpl57, Nkx2-5, Immp2l,
Gpr85, Cdan1, Heatr6, Sem1, Tnk2, Tmem87b, KRTAP13-3, Acbd7, Med17, Tm7sf3, Otub2, Slc38a11, Best3, Atat1, Prps1l1, Taar5, Ercc6, Ddo, Dsg4, Or8b12, Ccdc68, Cdk2ap2, Mageb5, Acot9, Capza1,
Vxn, Polr1b, Dhrs7c, Mterf1a, Or6c2, Tufm, Gad1, Nme8, Inppl1, Or4f17, Sptssb, Tnfrsf17, Fam229b, Or5c1, Ifrd1, Brd3, Or5an1, Amtn, TAS2R10, PRAMEF7, Il34, Or5b12, Sv2a, Ppp1r21, Or6c68,
Mbtps1, Tmem169, Serpinb13, Cst3, Lipt2, Dusp10, Or5v1, Adam20, Retreg3, Or4n5, Rbmx2, DNAH7, SLC60A2, Bbc3, Dnajc18, Smpd1, Or6c74, Gbp6, Gp1ba, Lyg2, LY6S, Ripk2, Plrg1, Or4p4, Pgm3,
Rp9, Snf8, Ksr2, DEFB105B, Atg13, SPIN2B, Lrig3, Ccdc194, Gpm6a, Gzmk, Ccdc184, Gale, Enam, Or5as1, Mat2b, OR8H3, Ccdc181, Trub1, Tekt3, Ptrh2, Ndufa12, OR4X2, Otogl, Or9i1, Pxdn,
Wdr31, Gca, Kdelr2, Cxcl3, Trim43b, Dmac2, Pcdhgb2, Or4d11, Ap3b2, Htr3b, Cimap2, Fcrl1, Rps28, Pnpla8, Ppp1ca, Gspt2, Fam161b, OR2T5, ZNF383, Pp2d1, Mefv, Rbm24, Or52n2, MORC2, Ccdc148,
Scg2, TRIM6-TRIM34, Gpatch4, Cecr2, Tmc1, Ift88, Or4d10, Krtap27-1, Lipf, Mff, Ccdc73, Or51b6, Nr5a2, Tgm4, Asdurf, Mbd1, Adra2a, Vps13b, Fgfbp3, Mterf2, Sbds, Samd9l, Scn3a, Pcdhb14, Tlr3,
Washc4, Cox7c, Rcbtb2, Cwc22, Ambn, C1ql2, Or6c3, Or5k3, CLEC4C, Capsl, Ascl4, UBE2L5, Spink14, Or1j1, Cstf2t, Dnajc25, Rgs18, Eva1c, Abhd4, Kif14, Prpf8, Rhbdd2, Sel1l2, Ptprq, Polk,
Gapt, Ccdc125, Klrb1, Intu, Lrrc47, Rfx5, Lrrfip2, Trim5, Tktl2, Haus6, Arhgef33, Upk3bl, Ddx59, Saraf, Pkhd1l1, PPP1R2C, Prxl2c, Lrrc63, Axdnd1, Fam170a, Arhgap18, Slc25a12, Kti12, Bspry, Prrc1,
Syce1, Pcnx4, Fam53c, Vac14, Meis1, Mylk4, Tex26, Ceacam18, Slc17a6, Tex50, Ccnc, Spop, Tas2r139, Mroh2a, Zkscan1, Kcnrg, Polr2e, Clasp1, Krr1, Triml1, Aurkaip1, Dipk1c, Erich5, Polg2, Iqgap3,
Cdca7l, Mrnip, Trdn, H2al3, Mbl2, Dguok, Slc4a10, Tmem71, Myef2, G2e3, Pcdhga12, Uqcrc1, Hbq1a, Mfsd12, Pja1, Snd1, Chchd4, Dtd2, Polr2k, KRTAP4-3, Tmigd3, Man1a2, Vegfd, Srp54a, Hemgn,
OR4C6, Drd4, Recql5, Crtac1, Or5d3, Ermard, Sacs, Cox7a2, Ttc5, Acox3, Cimip7, Cdc5l, Epyc, Apobec2, Kcnc1, Or2w1, Or10c1, Commd1, Tia1, Mab21l3, Tent5b, Mpc1l, Lrp11, Ap1b1, Vangl2,
Ifit1bl2, Asb12, Mtfr2, HLA-DOB, Mrpl58, Raet1e, Tmem192, Arsk, HBE1, Slc25a2, OR5T3, Slc12a1, Ablim1, Klk1, Xrcc5, Gtpbp1, ZNF449, Med30, Pxt1, Tbc1d21, Or8a1, Smpdl3a, Or5d18, Celf1, Mtrex,
Or6k2, Ddit4l, Zwint, PRR23B, Fdcsp, Pglyrp1, OR7E24, Akap3, Anks4b, Cmss1, A1cf, Ipo4, Or10x1, Pth2r, Glipr1, Akr1b10, Sema3e, Dtwd2, Ndufaf4, Afm, Slc25a31, Lpar6, TAS2R4, Smim40, Mest,
Rpl23a, Immt, St6galnac6, ATP5MGL, Fanca, Pard6g, Hsd17b3, Cabyr, Cd163, Hoxb3, Dhrs3, Or4d6, Il1r1, Tmx3, Mapre2, Ubap1, Sult2a1, Fkbp9, Nme6, Cwf19l2, Prpsap1, Map3k19, Tmprss11f, Sycp3, Hipk4,
Eif4a2, Arpc1b, Mynn, C1qtnf7, Dhrs9, F8a, ZNF233, Fer, Ubr3, Kcnj13, Klrc1, Arf4, Zcchc12, Lasp1, Tmprss4, Ficd, Zranb1, Havcr1, SLFN11, Marchf10, Maml3, Rpl38, Ugt2a3, Cd200r1, Plk4,
Kcnk13, Krtap3-3, Ogt, Kcnmb3, Fzd6, Mthfd2, Tmeff2, Cdk12, Dux, Acp6, Ikzf2, Hsbp1l1, Dhx16, Or52n5, ZNF23, Prmt9, Or1b1, Adgrf4, Pik3c3, Sirpb1a, Luc7l, Nkg7, Or9k2, Tdg, Taf7,
Ssb, Kprp, Bcl2l15, Gpr82, Ttc23l, Igfn1, Psmc1, Aspa, Rpl37a, Pex16, Scart1, Ucma, Olfm4, Oas1b, Or4l1, Foxc2, OR2AJ1, Rars2, Fsaf1, Med12, Prkci, Riok3, Iapp, Nfu1, Scpep1,
Exd2, Pcdha9, Dyrk1b, Tnk1, Prpf40b, Ankrd22, Glyat, Akr1e1, Gbp2, Nkap, Pfn4, Fam241a, Zranb2, Or51f2, Npepl1, Iho1, Eftud2, Clvs1, Park7, Mre11a, Or2k2, OR5M1, Il18rap, Tpp2, Sh2d1b1,
Elapor2, Spg21, Ankrd40, Mageb16, Zkscan8, Hoxc6, B3galt2, Gtf3c3, Haus1, Eprs1, Csrp3, Prss2, Tanc1, Or5m11, Rbm11, ZNF25, Pcdha4, Tsen15, Mtf2, Prkar1a, Rfx6, Fstl5, Krt27, Tmem14a, OR7A17,
Senp7, Depdc1a, Tbc1d1, Creb3l4, Actr10, Calb1, Nsun5, Anp32a, Tmprss15, Yipf7, Rad18, Serpina12, Uba5, Or10a4, Gaa, Or2a14, Rps9, Tspyl1, E2f4, Eif1ax, Or6c1, Or9g4, Nup88, CYP4F8, Zfp536,
Acap1, Atoh7, Omd, Pou4f3, Otc, Gpr143, Hsd17b7, Apbb1ip, Dhx29, Rab33b, Gstk1, Slc28a2, Brms1l, Kdg4, SLC22A9, Sphk2, Osgin2, Usp25, Or6c6, Ube2q2, Insig2, Poglut1, Dnah14, Or2b11, Nucks1,
Atxn7l3b, Or5b3, Pdhx, Gadd45gip1, Vapb, Peli1, Snrpc, Sfxn4, Wdr25, Mapk1ip1l, Rbbp9, Plekhm1, Trim52, Cert1, Nectin4, Cylc2, Myh7b, Tmt1a, Gprc5d, Fgb, Tor1b, Ecm2, Kcnk2, Or2t1, Or10g3,
Pla2g4c, Serpini2, Ube2c, Alpk1, Ascc3, Vps8, Rora, Ctnnb1, Potefam1, Mllt3, Ahcyl2, Mrpl50, RNASET2, Gm14569, Ppp4r3c1, Pskh1, Akap5, Thada, Iqcj, S100a9, CCL21, Tpr, Kcnj8, Smim7, Pole3,
St18, Adcy6, Eda, Soat1, H3c13, Coq2, Klrk1, Hsd3b1, Or10g6, Swsap1, Hoxa2, Ctbs, Hpgd, Ccdc201, Dthd1, Ugt2a2, Fbxw2, Evi2a, Opn5, Chga, Pkp2, Spint4, Zfp212, Rxfp1, Metap1,
Hmmr, Mfap3, Oaz3, Gnb4, Lsm10, Abcb5, Pou4f2, Rab19, Arhgef2, Prickle3, Cimap1c, Plxna2, Idi2, Nr1h4, Sgpp2, FPGT-TNNI3K, Mgrn1, Selenbp1, OR4C45, St8sia3, Fpr2, Svs3a, DYNLT2, Spink1, LOC112694756,
Triqk, Dalrd3, Nxf3, Or6x1, Or13d1, Or9q1, A1bg, Map7d3, Minpp1, Adhfe1, Foxj3, Cnot11, Trdmt1, Pdlim3, Gcg, Or2t6, Ugt3a2, Fancl, Pcdh9, Slc2a1, Snn, Or2v2, Tbc1d12, Ppargc1a, Cycs,
Neu3, Rhog, Bclaf3, Or2d3, Lgals8, Mplkip, Ifne, Hat1, Serpinb6a, Sft2d1, Mat1a, Atad2b, Kremen1, Or8k3, Mrpl40, Macrod2, Lpin2, Slc15a2, Mib1, Gja5, Or1n1, Rad54b, Minar2, Jag1, Aurkb,
Gpr17, Or4k1, Inhca, Timm17a, Chac2, Cercam, Fam171a1, Dennd2d, Kcnc3, Tal1, Ces1g, Lgals12, Prkd3, Pcdhga1, Sertad3, Gapdh, Ash2l, Pik3c2g, Rab39b, Hoxc13, Aars2, Slc22a13, Anxa13, Or5b21, OR10H2,
Zmpste24, Itm2c, Ripk1, Sycp2, OR5A2, Errfi1, Spcs3, Fam237a, Serpinb8, Agfg1, Rgs21, Mrpl44, Ssbp3, Mybpc1, Fabp2, Eid2b, Ddx19a, Mmrn1, F9, Il18r1, Itgb1bp2, Cyb5d1, Or13c3, Ston2, Traf6,
Or6c70, Cldn16, Gramd1c, Kat2b, OR5P2, Lnp1, Sall2, Or2f2, Dcn, Gmpr2, Rras, Tamm41, Ermn, Klk6, Slc1a3, Sycn, Mgst2, Tubg1, Srsf1, Large2, Prmt2, Slirp, Arhgap32, ST20-MTHFS, Prr18,
Akap14, Plekha8, Rnf34, Bhlhe22, Id2, Rbm25, Eci2, Or56a3, Nipa1, Calcb, Areg, Xcr1, Tubgcp5, Tmco1, OR5K4, Xkr9, E2f2, Nup210l, Lmo3, Svip, Sapcd2, Elovl6, OR51T1, Rere, Abcc2,
H3-4, Mettl15, Ccdc126, Mrps31, Onecut1, Hhla1, Glra2, Fn3krp, Or10d3, Trim44, Or52e4, Or5d14, Msantd5, Pip4p2, Actl6a, Grhpr, Nrsn1, Dnah5, Unc79, Ndn, Ctns, Sele, Chchd7, Depdc5, Lrrtm2,
Tas2r142-ps5, Nras, Itgbl1, Otol1, Tpgs1, Fyb1, Endog, Dctn3, SERPINB3, Tut7, Or8b3, Tube1, Plac8, Hsd17b4, Pop5, Kif18a, Ano3, Utp23, Trps1, Dnph1, Arpc5, Rnf213, Slc27a4, Atg4b, ZNF791,
Scara5, Fdft1, Hnrnpc, Clec1a, Ska3, Nckap5, Or13g1, Dnah2, Hspe1, Tes, Stxbp4, Dis3l, Borcs8, Drc8, Wtap, Or6c65, Myrfl, Grk6, Abcf1, Csn1s1, CTAGE9, Csgalnact2, Itfg2, FKBP1C, Abhd5,
Spag6, Nup160, Uqcrb, Rnf150, Eif1, Pcdhga8, Trap1, Slc39a10, OR2AK2, Pcdhga4, Adi1, Arap2, Hormad2, Grxcr1, Filip1l, Fam151b, Pcdha12, Rwdd3, Slc22a6, Nob1, Mc3r, Frmd3, Tnks2, Noc3l, Bpifa1,
Gpa33, Psme1, Mef2c, Pmp2, Thnsl1, Pex19, Kbtbd6, Tpst1, Wdr17, Dnah6, Apol7a, Tom1, Tmem39a, Spata17, Usp32, Fam240b, Caap1, Nubpl, Rgs6, Clint1, Pnkd, Lamtor1, Nox4, Cdk2ap1, Tmem243,
Serpinb12, Ttll13, Gmps, Tifab, Smox, Gpx3, OR5T2, Mrpl16, Atp6ap2, Dspp, Atp10b, Ubr7, Krt33a, Bhmt, Uba2, Golph3l, OR12D3, Ccdc90b, Slc17a3, Tm4sf19, Cdh10, Vgll1, Or6f1, Sostdc1, Nono,
Gc, Cul5, Nlrp9b, Wdr20, Ush2a, Il2, Or10a3, Gpr174, ZNF780A, Pnma5, Smarcad1, Clec2d, Ccdc6, Csmd3, Nr6a1, Cndp1, Pot1a, Hdac2, Arl8b, Ang, Micu2, Fxn, Vwa5a, OR4F29, Ldlr,
Rplp1, Top3b, Hdac9, Stat1, Tigd4, Aadac, Rtl3, Stx17, Sh3rf1, Ldaf1, Tspan6, Tceal6, Psmd14, Commd7, Dnajc10, Or51q1, Rpn2, Etf1, Mgat4c, Adsl, Dlc1, Slc19a3, Pnkp, Psmd13, Dmd,
Cops2, Aadacl4, Dscam, Npvf, Susd5, Ptbp2, Fnbp4, VN1R5, Naa38, Tox4, Hsd17b11, Dpagt1, KIAA1958, Lipi, Adgrf5, Mab21l1, Tdrkh, Tmprss11d, Stk26, Trappc6a, OR7G1, Mitf, Fsbp, Or6n2, Myt1l,
Six2, Fcer2a, Ccdc107, Prtg, Tmbim1, Col25a1, Spmip1, Wdfy1, Dnajb13, Sdhaf1, Vps33a, Trim24, Cldn11, Ramac, Prss12, KRTAP4-5, Xcl1, Ptpn5, KIAA0586, Vps4a, Fscb, CNTNAP3C, Eif3j1, Gpn3, Rgsl1,
Spam1, Clns1a, Ift80, Gng11, OR5B2, Hexim1, Ca1, Hes2, Orc3, Tenm4, Tmem26, Jrkl, Setx, ZNF180, Dip2c, Olig1, Mageb6-ps, Fam117a, Orai2, PWWP4, Crisp3, Drgx, Pgm5, B4galt4, Eef1akmt4,
Bahcc1, Ifi211, OR5W2, Lrrc69, Kifc3, Sema3a, Ube2e3, Gins1, Timm9, Slc25a26, Lrrc71, OR2AP1, Ros1, Cfap276, Ppt1, Clec10a, ZNF724, Gripap1, Chordc1, Acp7, Lrit2, Cc2d1b, Or4k5, Fam228b, Sufu,
OR14A2, Cdh19, Ccdc179, Prune1, Pcdha10, OR8G5, Spag5, Mvb12a, DEFB113, Slc25a43, Ddx27, Bmp15, Tyr, Leap2, KHDC1L, Muc15, Ap3m2, Zdhhc1, Stx18, Musk, Retnlb, Epgn, Il25, Wdr49, Tprg1,
Zfp106, Mpz, Akirin2, Pole4, Glipr1l2, Or52r1, Or8b8, Slc44a1, Tmem225, Or2y1, Peds1, Ttpal, C3ar1, Hps6, Akap12, Mtnr1a, Lvrn, Glmp, Tmem145, Rictor, Cks2, Rbm8a, Sntn, Eif3f, Pcdhgb7,
Mfap5, Sap30bp, Or6n1, Caml, Atp5po, Glod5, Cd69, Lurap1l, Adcyap1, Bltp2, Caln1, Havcr2, Cyb5a, Slc2a7, Lyrm2, Il20rb, Ccr1, Gtsf1, Mal2, Or2at4, Borcs7, Zfp422, Fbxl5, Egr1, Abca6,
Cops8, Ucn3, Csta1, Pnldc1, Tnr, PPP1R2B, Zfyve27, Htr2c, Rdh12, Neu4, Gabrg1, CYP2A7, Adipor2, Il1rl1, ZNF510, Cbr4, Isca1, Ddx39a, Qrfpr, Miox, OR10AG1, LOC107987479, Tesk2, Scfd1, Ugt1a7c,
ZNF778, Ift52, Olig3, Scn2a, Pcdhb5, Mcoln1, Prlr, Tceal9, Mkln1, Obp2b, Phf8, Tmem35b, Tshb, Rnf7, Fam32a, Phf24, Epcip, Pabpc1l, Ccnh, Trpc5os, Sfi1, Fbxo34, Trpm7, Sec23ip, Fam110c,
Kyat1, Dad1, TCL1B, Mmp13, Eif4g1, Rnase6, Ptx3, Impg1, MS4A6A, Psmd4, Ireb2, Rmp64, Or4e2, Ahsp, Cacna1d, Lrrc49, Atic, Tc2n, Lix1, N4bp2, Pcdhga7, Ndufaf1, Dpm3, Or51g2, Pkhd1,
Atp7b, Med21, Mug2, Il1rl2, Eif3b, Grm5, Efemp1, Tbc1d23, Pkig, Ndufa3, Zbbx, Prl, Or56b2, Or8d1, Enpp2, OR5AC2, Pcdhga11, Ndc1, Or4k15, Mreg, Atp6v1h, Cabs1, Acot1, Blcap, Ube2s,
Ddi1, Siah3, Dusp28, Ndufa7, PNMA6F, Or8u3, Kcnn3, Tmem253, TGIF2LY, Ugt2a1, Fam171b, Mettl21c, OR5K2, MAGEC3, Nap1l5, Eif2d, Cd320, Magea10, B3glct, Ccr9, Parm1, E2f5, Klkb1, ZNF274, Npsr1,
ZNF429, Mpzl2, Or8j3, Cip2a, Slc35g1, Bmp5, Fancd2, Ccdc192, Catip, Ipo7, Med11, Stk4, OR7D4, Hp1bp3, Acad11, Or2ag2, Slc17a2, Lsm5, Ktn1, Mpdu1, Tmem217, Rpf2, Adam2, Agtr2, Kansl1,
Dab2, ISY1-RAB43, Gorasp2, Cyp20a1, Or51g1, Alkbh1, Fgfbp1, Enpp6, Cfap144, Tet3, Ccdc83, Poc5, Serpinb10, Myg1, NOMO3, Gsr, Atf6b, OR5L1, Pcdhb1, Ccdc172, Tmem62, ZNF189, ERVFRD-1, Ctr9, St3gal5,
F13b, SGO2, Or4b1, Plppr2, Sass6, Dnajc6, Desi2, RNF113A, Qtrt2, Or1q1, Ddc, Gnpat, Csnk1g3, Or1n2, Aqp4, Ogn, Homer1, Snapin, Cnga3, Galnt1, Dffa, Chia1, Dync1i2, Rgn, Taf1b,
Cracd, Or5m9, Ttc23, TAAR8, Acsf3, Cox5b, Stpg2, Psmd11, Gxylt2, Clec4n, Trit1, Mrpl9, Mbd4, H4C15, Kdm5d, Abhd11, Syf2, Ptp4a2, OR8U1, Trat1, Hrnr, Chn1, ZNF845, Sacm1l, OR7G2,
Erlec1, Ccm2l, Phf11, Pcdhgc3, Mlc1, Dusp22, Htr1a, Rnf225, Rbm47, Kcnq1, Tm2d1, SLCO1A2, OR2J2, Cdk6, Trnt1, Pcdhb4, Csrnp3, Rps23, Lmo4, Cntnap2, Fam107b, Med27, Pafah1b2, Pou3f4, Nlrp5,
Add3, Astl, Jmjd1c, Fam114a2, Pigh, Zfp239, Gpr141, Heatr1, Eef2k, Fshr, Cngb3, Atad5, Ppm1h, Rmdn2, Mrgprx1, Lrrtm4, Sytl5, Asic5, TRIM22, Pde6a, Gdap1, Ccdc43, Nrde2, Sltm, Fbln7,
Cnot7, Catsperb, Or4d2, Muc19, Atp5f1a, Pcnx1, Adam29, Gon7, Rufy1, Polr2c, Lman1, Cmtm3, Ebi3, Ttpa, Or2a25, Fbp1, Spink8, Pde6c, Stk31, CCDC169-SOHLH2, Tigd2, Or4c15, Adam9, Trim31, Ube2a,
OR10H3, Exoc3, Rpl6, Sqor, Wdr5b, Rbbp5, Vps54, Paip1, Rad21l, Fgf7, Morn3, Ube2v2, Tbpl2, Serpinb2, Btbd9, Aff1, Spata31h1, Cylc1, Cfap44, Impa1, Brip1, Esd, Srarp, Hspb1, Ccnb1ip1,
Zfp775, Hesx1, Fmn2, OR2T7, Cenpe, Ccdc8, Nat8, Gemin8, Dtx2, Sub1, Chaf1a, OR1A2, Scyl3, Or10g9, Nemp2, Sh2d1a, Slc26a3, Or56b1, TMEM191B, Or6y1, Lmtk3, Selenos, Man2b1, Kera, Kpna1,
Col4a5, Noxo1, Or11g2, Pdcd7, Cebpzos, Tmem215, Tph2, Cetn1, Cdc25a, Rap2b, H2ax, Ear3, Paip2, Snx4, Aar2, Arhgef7, Krt39, Fam216a, KRTAP4-12, Uchl3, Or51f1, Mc2r, Drc7, Sec62, Ntn4,
Pcdhga5, Ermap, OR5F1, OR4C46, Elof1, SSX4B, Slain2, Rab3gap1, Cpsf7, Cxcl17, Myo5b, Fmo4, H1f3, Slc39a8, Abca8b, Ogfrl1, Or8i2, Pigt, Slc7a13, Igip, LPA, Rarb, Kitl, Aven, Gtf2a2,
Galnt5, Il17c, Actrt3, Cd300ld, Rhag, Fbxw8, DEFB130B, Slc38a2, Sat2, DYNLT1, OR5H15, Tas2r146-ps1, Scn1a, Tubb4a, Sdc1, Arhgef12, Or4f6, Ddi2, Smpx, Spata6, Ccdc32, Dph5, OR5P3, Bltp3a, Pcdha8, Ints3,
Ergic2, Rrh, Lrrc41, Or13a1, Or5m8, Dok2, Zfp426, Syne2, Crisp1, Rangap1, Bcl11b, Rdh16, Gdf7, Cenpi, Eid2, Lypd3, Thoc1, Fbxl4, Clec12a, Ifna7, G6pc1, Pxmp2, Cul1, Tex15, OR13C8,
Cnga1, Faim, Pabpc6, Lect2, Fhip2a, Or4c3, Ubap1l, Huwe1, Lrrc10, Cd300lg, Il23r, Or52n4, Plscr4, Zfp652, Clcn7, Ctxn2, Prr27, Jade3, Dclk2, Tmem223, Alx1, Gbp4, Wdr48, Mpo, TAS2R14,
Bmx, Coq6, Anxa10, Ddx56, Cyp2r1, OR51V1, Asxl2, Slc38a1, Plpp5, C1d, Trappc3l, Clhc1, Mob3a, Tent4b, Rnase12, Ostc, Ola1, Septin11, Prss21, Liph, Zfhx3, Bpgm, Tlr4, Tfap2b, LYZL2,
Or52m1, Pla2g7, Scml4, Tmem69, Nr2c2ap, Mageb18, Rplp2, Smarcal1, Gjd4, Tbc1d9, Wdr12, Cox11, Dcstamp, Cavin4, Zfhx4, Selenom, Or10p1, Rmi2, Myh15, Slc6a2, Gzmb, Ldhc, Pole2, Rnls, Or5d16,
Mtcl3, Psmc3, DEFB116, Serpinb7, Sfpq, Ankrd37, Ly96, Triml2, Or5i1, Mars2, Anp32b, Crygc, Rsbn1, Serpind1, Xylb, Mtg2, Cd36, OR14C36, Metap1d, Phyhipl, Rergl, Or5ap2, Tmem126b, Sptbn2, Cpne3,
H2bc13, Sp4, Cfhr1, Dnajb7
